# pag-3 (Zinc finger protein GFI1 homolog pag-3)

Organism: Caenorhabditis elegans
Source: GTRD 18.06
Method: at least one ChIP-seq meta-cluster of the factor in the promoter, -1000 to +100 bp from the transcription start site

Bound genes (182):
B0350.84, 21ur-1113, sls-2.2, C01G6.13, sre-23, 21ur-9309, cdc-14, spgt-1, C24A3.13, 21ur-12086, atx-2, B0310.1, W03C9.9, unc-27, C15A11.2, Y17G9B.5, Y69A2AR.38, C46H11.6, Y32B12B.4, F44B9.2, spe-48, 21ur-13577, C04A11.t1, AH9.7, ZK617.23,
F08G12.3, 21ur-10255, eel-1, 21ur-8703, 21ur-7143, rog-1, F54D12.16, F58F6.10, 21ur-11937, xpo-7, 21ur-13544, immt-1, unc-112, gei-15, ZC412.3, 21ur-6581, 21ur-8182, ZK1321.4, F37A8.1, rpl-15, 21ur-5237, F02C12.10, F39C12.1, ZK617.7, T22E5.10,
B0379.1, C06G4.t1, C15F1.12, ptr-24, T10B9.12, C30F12.4, F10E9.22, K11H12.8, C07A4.4, lev-11, C12D12.10, B0350.80, C12D12.9, K10D2.5, F01G12.9, Y57E12B.8, C36E6.11, mup-2, ZK617.13, 21ur-2635, C46G7.110, supr-1, sca-1, T25F10.1, R13H4.2,
F02C12.9, lect-2, M18.11, unc-15, prp-19, C51F7.3, grl-11, 21ur-13939, T03F7.14, T09B4.13, 21ur-573, 21ur-10044, 21ur-1165, ZK721.6, C44C1.1, rpl-18A, K11H12.12, ZK617.11, Y69H2.15, T03F7.8, 21ur-14160, 21ur-7300, M01F1.9, cyc-2.1, Y57G11C.1136,
F46H5.9, ztf-17, ran-4, linc-129, tnt-2, ZK994.7, unc-54, col-42, emb-1, B0379.7, pqn-22, tln-1, nhr-87, ZK994.t2, 21ur-11480, 21ur-2834, C02C6.8, F53F8.10, col-160, col-166, txt-13, T10E10.11, K12H4.5, 21ur-10742, rpl-11.2,
C17C3.23, atn-1, idhg-2, ced-11, 21ur-9098, ttc-4, B0350.67, nrde-2, F47D12.9, kin-1, 21ur-6798, ecps-1, 21ur-14151, lgc-34, K11H12.13, 21ur-11680, lars-1, 21ur-11542, K02F3.9, dnj-28, K07E1.1, F40A3.6, C02C6.6, pat-10, zyx-1,
hda-11, T25C12.7, 21ur-2946, 21ur-5026, Y71F9B.9, K07E1.2, atad-3, ncs-4, col-93, 21ur-9766, 21ur-5152, C17C3.22, mlc-2, snrp-40.1, C51F7.4, Y57E12B.5, linc-78, unc-97, ZC477.4, Y57E12B.7, C12D12.7, ZK512.15, ZK265.10, C12D12.3, T23E1.6,
aqp-2, unc-22, M18.12, 21ur-12530, 21ur-12705, fbxl-4, lin-15B
